Organism: Homo sapiens
Source: miEAA, miRPathDB GO Biological process mature

microRNAs (3):
- hsa-miR-6069
- hsa-miR-33a-5p
- hsa-miR-128-3p

microRNA set: positive regulation of cholesterol biosynthetic process
